Gene set: regulation of macromolecule biosynthetic process
Species: Homo sapiens
Database: Harmonizome dataset GO Biological Process Annotations 2023
Description: Any process that modulates the rate, frequency or extent of the chemical reactions and pathways resulting in the formation of a macromolecule, any molecule of high relative molecular mass, the structure of which essentially comprises the multiple repetition of units derived, actually or conceptually, from molecules of low relative molecular mass. (Gene Ontology, GO_0010556)
Link: http://amigo.geneontology.org/amigo/term/GO_0010556
Set type: biological process
Association: gene-biological process associations from curated gene annotations
Measurement: association by literature curation

Genes (54):
APP ATG101 ATG13 ATXN2 CYFIP1 DDX25 DUS3L EIF2B4 EIF2S1 EIF4E ELP1 ELP2 ELP3 ELP4 ELP5 ELP6 FOXO3 GATA1 GCN1 GEMIN5 GRM5 IFNB1 ING4 ING5 JADE1
JADE2 JADE3 KAT7 MAPKAPK5 MEAF6 MED1 METAP1 METTL18 MITF MSI1 MSI2 MTPN NANOS3 NOLC1 PCIF1 PDGFA PKP3 PUM3 RABL3 RB1CC1 RBM3 RBM4B RPL10 S100A9 TCOF1
TNFRSF1B TOM1L1 TSC1 ULK1
